Lung pathology of COVID 19
Homo sapiens, Harmonizome dataset WikiPathways Pathways 2024

Link: https://www.wikipathways.org/pathways/WP5146.html
Set type: pathway
Association: protein-pathway associations from curated pathways
Measurement: association by literature curation

Genes (20):
- CCL2 (C-C motif chemokine ligand 2)
- CGAS (cyclic GMP-AMP synthase)
- CSF2 (colony stimulating factor 2)
- CXCL10 (C-X-C motif chemokine ligand 10)
- CXCL11 (C-X-C motif chemokine ligand 11)
- CXCL9 (C-X-C motif chemokine ligand 9)
- IFIH1 (interferon induced with helicase C domain 1)
- IL18 (interleukin 18)
- IL1B (interleukin 1 beta)
- IL6 (interleukin 6)
- IRF3 (interferon regulatory factor 3)
- MAVS (mitochondrial antiviral signaling protein)
- NFKB1 (nuclear factor kappa B subunit 1)
- RIGI (RNA sensor RIG-I)
- STING1 (stimulator of interferon response cGAMP interactor 1)
- TBK1 (TANK binding kinase 1)
- TLR3 (toll like receptor 3)
- TLR7 (toll like receptor 7)
- TLR8 (toll like receptor 8)
- TNF (tumor necrosis factor)
